Organism: Drosophila melanogaster
Source: Alliance of Genome Resources curated wild-type expression

Genes expressed here (1):
- tll (tailless): (embryonic stage 10, in situ reporter) PMID:12835380; (embryonic stage 9, in situ reporter) PMID:12835380; 1 more

Structure: Pcv1 neuroblast
Neuroblast 1 of the ventral central protocerebrum.
Identifier: FBbt:00006000
Parent terms: is a ventral central protocerebral neuroblast
